Organism: Saccharomyces cerevisiae S288C
Source: Gene Ontology annotations
Aspect: biological process
Evidence codes: IMP mutant phenotype

Genes annotated directly (1):
- TGL1 (sterol esterase): involved in, IMP (occurs in vacuolar membrane) PMID:41108721

GO term: membrane raft organization
A process that is carried out at the cellular level which results in the assembly, arrangement of constituent parts, or disassembly of membrane rafts, small (10-200 nm), heterogeneous, highly dynamic, sterol- and sphingolipid-enriched membrane domains that compartmentalize cellular processes.
Identifier: GO:0031579
Synonyms: lipid raft organization; membrane raft organisation
Parent terms: is a membrane organization
